Organism: Homo sapiens
Source: DisGeNET, all sources
Class: Neoplastic Process

Score 0.3 or more (5):
CSF3, DMD, HMGA1, PTGS2, USP18

Score below 0.1, mostly text-mined (9):
BCOR, CDKN2A, ZC3H7B, H3P10, ALK, PLAG1, TP53, HMGA2, IMP3

Disease: Leiomyosarcoma, Myxoid
UMLS: C0205816
